microRNA set: AC006509.7
Species: Homo sapiens
Database: miEAA, NPInter mature

microRNAs (7):
hsa-miR-25-3p, hsa-miR-136-3p, hsa-miR-92b-3p, hsa-miR-367-3p, hsa-miR-92a-1-5p, hsa-miR-363-5p, hsa-miR-455-3p
